Organism: Bos taurus
Source: Gene Ontology annotations
Aspect: biological process
Evidence codes: IEA electronic annotation; ISS sequence or structural similarity

Genes annotated directly (1):
- SLC38A5 (solute carrier family 38 member 5): involved in, ISS

Genes annotated directly: involved in, IEA (15):
CLTRN, SLC16A2, SLC1A4, SLC1A5, SLC22A2, SLC22A4, SLC36A1, SLC47A1, SLC6A13, SLC6A19, SLC6A6, SLC7A1, SLC7A11, SLC7A6, SLC7A7

Further genes annotated to more specific terms (8):
- SLC6A5 (solute carrier family 6 member 5)
- SLC1A3 (solute carrier family 1 member 3)
- SLC38A2 (solute carrier family 38 member 2)
- SLC7A3 (solute carrier family 7 member 3)
- SLC6A9 (solute carrier family 6 member 9)
- SLC6A20 (solute carrier family 6 member 20)
- SLC1A1 (solute carrier family 1 member 1)
- SLC38A1 (solute carrier family 38 member 1)

GO term: amino acid import across plasma membrane
The directed movement of an amino acid from outside of a cell, across the plasma membrane and into the cytosol.
Identifier: GO:0089718
Synonyms: amino acid import into cell
Parent terms: is a amino acid transmembrane transport; is a import across plasma membrane
Child terms with annotated genes: D-aspartate import across plasma membrane (2); L-arginine import across plasma membrane (4); L-lysine import across plasma membrane (1); L-ornithine import across plasma membrane (1); L-glutamate import across plasma membrane (2); serine import across plasma membrane (2); L-aspartate import across plasma membrane (3); L-glutamine import across plasma membrane (3); glycine import across plasma membrane (3); L-histidine import across plasma membrane (1); proline import across plasma membrane (2)
